PNPLA1 (Homo sapiens): relations recorded in curated interaction databases

PNPLA1 interacts with ANKRD40 (BioGRID) [PMID 33961781]; BIRC6 (BioGRID) [PMID 33961781]; CCT2 (IntAct/BioGRID) [PMID 28514442, 33961781]; CCT3 (BioGRID) [PMID 26186194, 33961781]; CCT6B (IntAct/BioGRID) [PMID 26186194, 28514442, 33961781]; CHMP1A (BioGRID) [PMID 33961781]; CHMP3 (BioGRID) [PMID 33961781]; HBB (IntAct/BioGRID) [PMID 26186194, 28514442]; METTL15 (BioGRID) [PMID 33961781]; NIF3L1 (IntAct/BioGRID) [PMID 26186194, 28514442]; PARP14 (BioGRID) [PMID 33961781]; PDCL (BioGRID) [PMID 26186194]; PDCL3 (BioGRID) [PMID 33961781]; RNF123 (IntAct/BioGRID) [PMID 26186194, 28514442, 33961781]; TCP1 (BioGRID) [PMID 33961781]; TMEM160 (BioGRID) [PMID 26186194, 33961781]; TXNDC9 (IntAct/BioGRID) [PMID 26186194, 28514442]; UBAC1 (IntAct/BioGRID) [PMID 26186194, 28514442, 33961781]; UBR4 (IntAct/BioGRID) [PMID 26186194, 28514442]; UQCC1 (BioGRID) [PMID 33961781].